Set: Weill-Marchesani syndrome ORPHA:3449
Species: Homo sapiens
Database: Enrichr library Orphanet Augmented 2021
Set type: genes associated with a disease
Resource: http://www.orphadata.org/

Genes (103):
- ACTA2 (actin alpha 2, smooth muscle)
- ADAM33 (ADAM metallopeptidase domain 33)
- ADAMTS10 (ADAM metallopeptidase with thrombospondin type 1 motif 10)
- ADAMTS12 (ADAM metallopeptidase with thrombospondin type 1 motif 12)
- ADAMTS2 (ADAM metallopeptidase with thrombospondin type 1 motif 2)
- ADAMTS5 (ADAM metallopeptidase with thrombospondin type 1 motif 5)
- ADAMTSL1 (ADAMTS like 1)
- ADGRA2 (adhesion G protein-coupled receptor A2)
- ADGRL4 (adhesion G protein-coupled receptor L4)
- AEBP1 (AE binding protein 1)
- ANGPTL2 (angiopoietin like 2)
- BGN (biglycan)
- BNC2 (basonuclin zinc finger protein 2)
- C1QTNF5 (C1q and TNF related 5)
- C1R (complement C1r)
- C1S (complement C1s)
- CALD1 (caldesmon 1)
- CAVIN1 (caveolae associated protein 1)
- CCDC80 (coiled-coil domain containing 80)
- CCN2 (cellular communication network factor 2)
- CCN4 (cellular communication network factor 4)
- CD248 (CD248 molecule)
- CDH11 (cadherin 11)
- COL12A1 (collagen type XII alpha 1 chain)
- COL16A1 (collagen type XVI alpha 1 chain)
- COL1A1 (collagen type I alpha 1 chain)
- COL1A2 (collagen type I alpha 2 chain)
- COL3A1 (collagen type III alpha 1 chain)
- COL4A1 (collagen type IV alpha 1 chain)
- COL4A2 (collagen type IV alpha 2 chain)
- COL5A1 (collagen type V alpha 1 chain)
- COL5A2 (collagen type V alpha 2 chain)
- COL6A1 (collagen type VI alpha 1 chain)
- COL6A2 (collagen type VI alpha 2 chain)
- COL6A3 (collagen type VI alpha 3 chain)
- DCN (decorin)
- DDR2 (discoidin domain receptor tyrosine kinase 2)
- DKK3 (dickkopf Wnt signaling pathway inhibitor 3)
- EDNRA (endothelin receptor type A)
- EFEMP1 (EGF-like fibulin extracellular matrix protein 1)
- EFEMP2 (EGF-like fibulin extracellular matrix protein 2)
- EMILIN1 (elastin microfibril interfacer 1)
- FAP (fibroblast activation protein alpha)
- FAT4 (FAT atypical cadherin 4)
- FBLN2 (fibulin 2)
- FBLN5 (fibulin 5)
- FBN1 (fibrillin 1)
- FBXL7 (F-box and leucine rich repeat protein 7)
- FIBIN (fin bud initiation factor homolog)
- FLNC (filamin C)
- FN1 (fibronectin 1)
- FNDC1 (fibronectin type III domain containing 1)
- FSTL1 (follistatin like 1)
- GJA1 (gap junction protein alpha 1)
- GLT8D2 (glycosyltransferase 8 domain containing 2)
- HEG1 (heart development protein with EGF like domains 1)
- HSPB6 (heat shock protein family B (small) member 6)
- HSPG2 (heparan sulfate proteoglycan 2)
- HTRA1 (HtrA serine peptidase 1)
- HTRA3 (HtrA serine peptidase 3)
- IGFBP7 (insulin like growth factor binding protein 7)
- ISLR (immunoglobulin superfamily containing leucine rich repeat)
- ITGA11 (integrin subunit alpha 11)
- ITGBL1 (integrin subunit beta like 1)
- LAMA2 (laminin subunit alpha 2)
- LAMA4 (laminin subunit alpha 4)
- LMOD1 (leiomodin 1)
- LOX (lysyl oxidase)
- LOXL2 (lysyl oxidase like 2)
- LRP1 (LDL receptor related protein 1)
- LTBP2 (latent transforming growth factor beta binding protein 2)
- LUM (lumican)
- MEDAG (mesenteric estrogen dependent adipogenesis)
- MFAP4 (microfibril associated protein 4)
- MMP2 (matrix metallopeptidase 2)
- MRC2 (mannose receptor C-type 2)
- MRGPRF (MAS related GPR family member F)
- MXRA5 (matrix remodeling associated 5)
- MXRA8 (matrix remodeling associated 8)
- NID2 (nidogen 2)
- NNMT (nicotinamide N-methyltransferase)
- OLFML2B (olfactomedin like 2B)
- OLFML3 (olfactomedin like 3)
- PAMR1 (peptidase domain containing associated with muscle regeneration 1)
- PAPPA (pappalysin 1)
- PCDH18 (protocadherin 18)
- PCOLCE (procollagen C-endopeptidase enhancer)
- PDGFRA (platelet derived growth factor receptor alpha)
- PDGFRB (platelet derived growth factor receptor beta)
- PODN (podocan)
- POSTN (periostin)
- PRRX1 (paired related homeobox 1)
- SLIT3 (slit guidance ligand 3)
- SPARC (secreted protein acidic and cysteine rich)
- SSC5D (scavenger receptor cysteine rich family member with 5 domains)
- SULF1 (sulfatase 1)
- SYDE1 (synapse defective Rho GTPase activating protein 1)
- TAGLN (transgelin)
- TEK (TEK receptor tyrosine kinase)
- THBS2 (thrombospondin 2)
- THY1 (Thy-1 cell surface antigen)
- TPM2 (tropomyosin 2)
- TWIST2 (twist family bHLH transcription factor 2)
